Organism: Homo sapiens
Source: GTRD 20.06 (part 6 of 6)
Method: at least one ChIP-seq meta-cluster of the factor in the promoter, -1000 to +100 bp from the transcription start site

Bound genes, continued:
SMU1, SMUG1, SMURF1, SMURF2, SMYD3, SMYD4, SMYD5, SNAI1, SNAI3, SNAI3-AS1, SNAP23, SNAP25, SNAP25-AS1, SNAP29, SNAP47, SNAP91, SNAPC1, SNAPC2, SNAPC3, SNAPC4, SNAPC5, SNAPIN, SNCAIP, SNCB, SND1,
SNED1, SNF8, SNHG1, SNHG10, SNHG11, SNHG12, SNHG15, SNHG16, SNHG17, SNHG18, SNHG19, SNHG20, SNHG21, SNHG25, SNHG26, SNHG29, SNHG3, SNHG31, SNHG32, SNHG33, SNHG4, SNHG5, SNHG7, SNHG8, SNIP1,
SNN, SNORA13, SNORA16A, SNORA17A, SNORA17B, SNORA21, SNORA24, SNORA26, SNORA50C, SNORA57, SNORA6, SNORA71D, SNORA74D, SNORA78, SNORD101, SNORD104, SNORD105, SNORD118, SNORD12B, SNORD12C, SNORD13, SNORD15A, SNORD25, SNORD26, SNORD27,
SNORD35B, SNORD42B, SNORD43, SNORD45C, SNORD46, SNORD48, SNORD49A, SNORD54, SNORD55, SNORD59A, SNORD60, SNORD65, SNORD95, SNORD96A, SNRK, SNRNP200, SNRNP25, SNRNP27, SNRNP40, SNRNP48, SNRNP70, SNRPA, SNRPA1, SNRPA1-DT, SNRPB,
SNRPB2, SNRPC, SNRPD1, SNRPD2, SNRPD3, SNRPE, SNRPF, SNRPG, SNRPN, SNTA1, SNTB2, SNTG1, SNU13, SNUPN, SNX1, SNX10, SNX10-AS1, SNX11, SNX12, SNX14, SNX15, SNX16, SNX17, SNX18, SNX2,
SNX21, SNX22, SNX24, SNX25, SNX27, SNX29, SNX29P2, SNX3, SNX30, SNX30-DT, SNX33, SNX4, SNX5, SNX7, SNX8, SNX9, SOAT1, SOBP, SOCS1, SOCS2, SOCS3, SOCS3-DT, SOCS4, SOCS5, SOCS6,
SOCS7, SOD1, SOD2, SOD3, SON, SORBS1, SORBS3, SORCS2, SORD, SORL1, SORT1, SOS1, SOS2, SOST, SOWAHA, SOWAHC, SOWAHD, SOX11, SOX12, SOX13, SOX15, SOX2, SOX2-OT, SOX21, SOX21-AS1,
SOX5, SOX6, SOX8, SP1, SP2, SP3, SP4, SP5, SP6, SP7, SP8, SPA17, SPACA6, SPACA9, SPAG1, SPAG16, SPAG17, SPAG4, SPAG5, SPAG7, SPAG8, SPAG9, SPARC, SPAST, SPATA1,
SPATA13, SPATA17, SPATA2, SPATA20, SPATA24, SPATA2L, SPATA33, SPATA4, SPATA41, SPATA6, SPATA6L, SPATA7, SPATS2, SPATS2L, SPC24, SPC25, SPCS1, SPCS2, SPCS3, SPCS3-AS1, SPDL1, SPDYA, SPECC1, SPECC1-DT, SPECC1L,
SPECC1L-ADORA2A, SPEG, SPESP1, SPG11, SPG21, SPHK1, SPHK2, SPICE1, SPIDR, SPIN1, SPIN2B, SPIN3, SPIN4, SPINDOC, SPINK2, SPINT1, SPINT2, SPIRE1, SPIRE2, SPMIP4, SPMIP5, SPMIP8, SPNS1, SPNS2, SPOCD1,
SPOCK2, SPON2, SPOP, SPOPL, SPOUT1, SPPL2A, SPPL2B, SPPL3, SPR, SPRED1, SPRED2, SPRED3, SPRING1, SPRY1, SPRY2, SPRY4, SPRYD3, SPRYD4, SPRYD7, SPSB1, SPSB3, SPSB4, SPTAN1, SPTB, SPTBN1,
SPTBN4, SPTLC1, SPTLC2, SPTSSA, SPTY2D1, SQLE, SQLE-DT, SQSTM1, SRA1, SRARP, SRC, SRCAP, SRCAP-AS1, SRCIN1, SRD5A1, SRD5A3-AS1, SREBF1, SREBF2, SREK1IP1, SRF, SRFBP1, SRGAP1, SRGAP2, SRGAP2B, SRGAP2C,
SRGAP3, SRI, SRM, SRP19, SRP54, SRP68, SRP72, SRP9, SRPK1, SRPK2, SRPK3, SRPRA, SRPRB, SRR, SRRD, SRRM1, SRRM2, SRRM2-AS1, SRRM3, SRRM5, SRRT, SRSF1, SRSF10, SRSF11, SRSF2,
SRSF3, SRSF4, SRSF5, SRSF6, SRSF7, SRSF8, SRSF9, SRXN1, SS18, SS18L1, SS18L2, SSB, SSBP1, SSBP3, SSBP4, SSC4D, SSC5D, SSH1, SSH3, SSNA1, SSR1, SSR2, SSR3, SSR4, SSR4P1,
SSRP1, SSTR5, SSTR5-AS1, SSUH2, SSX2IP, ST13, ST20, ST20-MTHFS, ST3GAL1, ST3GAL2, ST3GAL3, ST3GAL4, ST3GAL5, ST3GAL6, ST6GAL1, ST6GALNAC2, ST6GALNAC3, ST6GALNAC4, ST6GALNAC6, ST7L, ST8SIA1, ST8SIA4, ST8SIA5, ST8SIA5-DT, STAC,
STAC2, STAG1, STAG1-DT, STAG2, STAG3, STAG3L3, STAG3L4, STAG3L5P, STAM, STAM2, STAMBP, STAMBPL1, STAP2, STARD10, STARD13, STARD3, STARD3NL, STARD4, STARD5, STARD6, STARD7, STARD8, STARD9, STAT1, STAT2,
STAT3, STAT5A, STAT5B, STAT6, STAU1, STAU2, STC1, STC2, STEAP1, STEAP2, STEAP2-AS1, STEAP3, STEEP1, STIL, STIM1, STIM2, STIM2-AS1, STIMATE, STIMATE-MUSTN1, STIP1, STK10, STK11, STK11IP, STK16, STK17A,
STK17B, STK24, STK25, STK26, STK3, STK32A, STK32B, STK32C, STK35, STK36, STK38L, STK4, STK4-DT, STK40, STKLD1, STMN1, STMN3, STMND1, STMP1, STN1, STOM, STOML1, STOML2, STON1, STON2,
STOX1, STOX2, STPG1, STPG2, STRA6, STRADA, STRADB, STRBP, STRC, STRIP1, STRIP2, STRN, STRN3, STRN4, STT3A, STT3A-AS1, STT3B, STUB1, STUB1-DT, STUM, STX10, STX11, STX12, STX16, STX16-NPEPL1,
STX17, STX18, STX18-AS1, STX1A, STX1B, STX2, STX3, STX4, STX5, STX5-DT, STX6, STX7, STX8, STXBP1, STXBP2, STXBP3, STXBP4, STXBP5L, STXBP6, STYK1, STYX, SUB1, SUCLG2, SUCLG2-DT, SUCO,
SUDS3, SUFU, SUGCT, SUGP2, SUGT1, SUGT1-DT, SULF2, SULT1A1, SULT2B1, SULT4A1, SULT6B1, SUMF2, SUMO1, SUMO2, SUN1, SUN2, SUOX, SUPT16H, SUPT20H, SUPT3H, SUPT4H1, SUPT5H, SUPT6H, SUPT7L, SUPV3L1,
SURF1, SURF2, SURF4, SURF6, SUSD1, SUSD2, SUSD3, SUSD4, SUSD6, SUV39H2, SV2A, SVBP, SVIL, SVIL-AS1, SVIP, SVOP, SVOPL, SWAP70, SWI5, SWT1, SYAP1, SYBU, SYCE1L, SYCE2, SYCE3,
SYDE2, SYF2, SYK, SYMPK, SYN1, SYN3, SYNC, SYNCRIP, SYNDIG1L, SYNE1, SYNE2, SYNE3, SYNE3-AS1, SYNE4, SYNGAP1, SYNGR1, SYNGR2, SYNGR3, SYNGR4, SYNJ1, SYNJ2, SYNJ2BP, SYNJ2BP-COX16, SYNM, SYNPO,
SYNPO2, SYNPO2L, SYNRG, SYP, SYPL1, SYPL2, SYS1, SYS1-DBNDD2, SYT1, SYT11, SYT12, SYT14, SYT17, SYT2, SYT4, SYT5, SYT7, SYT8, SYT9, SYT9-AS1, SYTL1, SYTL2, SYTL4, SYTL5, SYVN1,
SZRD1, SZT2, TAB1, TAB2, TAB3, TACC1, TACC2, TACC3, TACO1, TADA1, TADA2A, TADA2B, TADA3, TAF1, TAF10, TAF12, TAF15, TAF1A, TAF1A-AS1, TAF1B, TAF1C, TAF1D, TAF2, TAF3, TAF4,
TAF4B, TAF5, TAF6, TAF6L, TAF7, TAF8, TAF9, TAF9B, TAFA2, TAFA5, TAFAZZIN, TAGLN2, TAGLN3, TALDO1, TAMALIN, TAMM41, TANC1, TANGO2, TANGO6, TANK, TAOK1, TAOK2, TAOK3, TAP1, TAP2,
TAPBP, TAPBPL, TAPT1, TAPT1-AS1, TARBP2, TARDBP, TARID, TARS1, TARS2, TARS3, TAS1R1, TASOR, TASOR2, TAT-AS1, TATDN1, TATDN2, TATDN3, TAX1BP1, TAX1BP1-AS1, TAX1BP3, TBC1D1, TBC1D10A, TBC1D10B, TBC1D10C, TBC1D12,
TBC1D13, TBC1D14, TBC1D15, TBC1D16, TBC1D17, TBC1D19, TBC1D2, TBC1D22A, TBC1D24, TBC1D25, TBC1D2B, TBC1D30, TBC1D31, TBC1D4, TBC1D5, TBC1D8, TBC1D8-AS1, TBC1D9, TBC1D9B, TBCA, TBCB, TBCC, TBCCD1, TBCD, TBCEL,
TBCK, TBK1, TBKBP1, TBL1X, TBL1XR1, TBL2, TBL3, TBP, TBPL1, TBX2, TBX3, TBX6, TBXA2R, TBXAS1, TC2N, TCAF1, TCAIM, TCAM1P, TCEA1, TCEA2, TCEA3, TCEAL4, TCEAL9, TCEANC, TCEANC2,
TCERG1, TCF12, TCF19, TCF25, TCF3, TCF4, TCF7, TCF7L1, TCF7L2, TCFL5, TCHP, TCIRG1, TCL1B, TCN2, TCOF1, TCP1, TCP11L1, TCP11L2, TCTA, TCTN1, TCTN3, TDG, TDH, TDH-AS1, TDP1,
TDP2, TDRD7, TDRKH, TDRKH-AS1, TDRP, TEAD1, TEAD2, TEAD3, TEAD4, TECPR1, TECPR2, TECR, TECTB, TEDC1, TEDC2, TEDC2-AS1, TEF, TEFM, TEKTIP1, TELO2, Telomerase-vert, TEN1, TEN1-CDK3, TENM3, TENM4,
TENT4A, TENT4B, TENT5A, TENT5B, TENT5C, TENT5C-DT, TENT5D, TEP1, TERC, TERF1, TERF2, TERT, TESK1, TESK2, TESMIN, TET1, TET3, TEX10, TEX14, TEX14BP, TEX2, TEX22, TEX261, TEX264, TEX30,
TEX38, TEX53, TEX9, TF, TFAM, TFAP2A, TFAP2C, TFAP4, TFB1M, TFB2M, TFCP2, TFDP1, TFDP2, TFE3, TFEB, TFG, TFIP11, TFIP11-DT, TFPT, TFR2, TFRC, TGDS, TGFA, TGFB1, TGFB1I1,
TGFB2, TGFB3, TGFBI, TGFBR1, TGFBR2, TGFBR3, TGFBR3L, TGFBRAP1, TGIF1, TGIF2, TGIF2-RAB5IF, TGM2, TGOLN2, TGS1, THADA, THAP1, THAP10, THAP11, THAP12, THAP2, THAP3, THAP4, THAP6, THAP7, THAP7-AS1,
THAP8, THBD, THBS1, THBS3, THBS3-AS1, THBS4, THEM4, THEM6, THEMIS2, THG1L, THNSL1, THOC1, THOC2, THOC5, THOC6, THOP1, THRA, THRAP3, THSD1, THSD4, THSD7A, THTPA, THUMPD1, THUMPD2, THUMPD3,
THUMPD3-AS1, THY1, THYN1, TIA1, TIAF1, TIAL1, TIAM1, TIAM2, TICAM1, TICRR, TIGAR, TIGD1, TIGD2, TIGD3, TIGD4, TIGD5, TIGD6, TIGD7, TIGIT, TIMCC, TIMM10, TIMM10B, TIMM13, TIMM17A, TIMM17B,
TIMM21, TIMM22, TIMM23, TIMM23B, TIMM29, TIMM44, TIMM50, TIMM8A, TIMM9, TIMMDC1, TIMP1, TIMP2, TIMP3, TINAGL1, TINCR, TINF2, TIPARP, TIPE1, TIPE2, TIPE3, TIPIN, TIPRL, TIRAP, TIRAP-AS1, TJAP1,
TJP1, TJP2, TJP3, TK1, TK2, TKFC, TKT, TLCD1, TLCD2, TLCD3A, TLCD3B, TLCD4, TLCD4-RWDD3, TLDC2, TLE1, TLE1-DT, TLE2, TLE3, TLE4, TLE5, TLE6, TLK1, TLK2, TLL2, TLN1,
TLN2, TLNRD1, TLR3, TLR5, TM2D1, TM2D2, TM2D3, TM4SF1, TM4SF1-AS1, TM4SF19-AS1, TM4SF4, TM4SF5, TM6SF1, TM6SF2, TM7SF2, TM7SF3, TM9SF1, TM9SF2, TM9SF3, TM9SF4, TMA16, TMA7B, TMBIM1, TMBIM4, TMBIM6,
TMC4, TMC6, TMC7, TMCC1, TMCC1-DT, TMCC2, TMCC3, TMCO1, TMCO4, TMCO6, TMED1, TMED10, TMED2, TMED3, TMED4, TMED5, TMED7, TMED7-TICAM2, TMED9, TMEFF1, TMEM100, TMEM101, TMEM102, TMEM105, TMEM106A,
TMEM106B, TMEM106C, TMEM107, TMEM108, TMEM11, TMEM11-DT, TMEM116, TMEM120A, TMEM120B, TMEM121, TMEM121B, TMEM123, TMEM123-DT, TMEM125, TMEM126A, TMEM126B, TMEM127, TMEM128, TMEM129, TMEM130, TMEM131, TMEM131L, TMEM132A, TMEM132B, TMEM134,
TMEM135, TMEM138, TMEM139, TMEM140, TMEM141, TMEM143, TMEM144, TMEM147, TMEM147-AS1, TMEM14A, TMEM14B, TMEM14B-DT, TMEM14C, TMEM150A, TMEM150C, TMEM151A, TMEM151B, TMEM154, TMEM158, TMEM160, TMEM161A, TMEM161B, TMEM161B-DT, TMEM164, TMEM165,
TMEM167A, TMEM167B, TMEM167B-DT, TMEM168, TMEM169, TMEM170A, TMEM170B, TMEM175, TMEM177, TMEM179, TMEM179B, TMEM18, TMEM18-DT, TMEM181, TMEM182, TMEM183A, TMEM184A, TMEM184B, TMEM184C, TMEM185A, TMEM185B, TMEM186, TMEM187, TMEM191A, TMEM191B,
TMEM191C, TMEM192, TMEM196, TMEM198, TMEM198B, TMEM200A, TMEM200B, TMEM200C, TMEM201, TMEM203, TMEM205, TMEM208, TMEM209, TMEM212, TMEM214, TMEM216, TMEM217, TMEM218, TMEM219, TMEM220, TMEM220-AS1, TMEM221, TMEM222, TMEM223, TMEM229B,
TMEM230, TMEM231, TMEM232, TMEM234, TMEM237, TMEM238, TMEM238L, TMEM242, TMEM243, TMEM245, TMEM248, TMEM25, TMEM250, TMEM253, TMEM254, TMEM255A, TMEM255B, TMEM256, TMEM258, TMEM259, TMEM260, TMEM263, TMEM263-DT, TMEM266, TMEM267,
TMEM268, TMEM274P, TMEM30A-DT, TMEM33, TMEM37, TMEM38A, TMEM38B, TMEM39A, TMEM41A, TMEM41B, TMEM42, TMEM43, TMEM44, TMEM45A, TMEM47, TMEM50A, TMEM50B, TMEM51, TMEM51-AS1, TMEM52, TMEM53, TMEM54, TMEM59, TMEM59L, TMEM60,
TMEM62, TMEM63A, TMEM63B, TMEM63C, TMEM64, TMEM65, TMEM68, TMEM69, TMEM70, TMEM72-AS1, TMEM74, TMEM74B, TMEM79, TMEM80, TMEM82, TMEM86A, TMEM87A, TMEM87B, TMEM8B, TMEM9, TMEM91, TMEM92, TMEM94, TMEM95, TMEM97,
TMEM98, TMEM9B, TMIE, TMLHE, TMOD1, TMPO, TMPOP2, TMPPE, TMPRSS13, TMPRSS3, TMPRSS4, TMPRSS5, TMPRSS6, TMSB10, TMSB15B, TMSB4X, TMT1A, TMT1B, TMTC1, TMTC2, TMTC3, TMTC4, TMUB1, TMUB2, TMX1,
TMX2, TMX2-CTNND1, TMX3, TMX4, TNC, TNFAIP1, TNFAIP3, TNFAIP8, TNFRSF10A, TNFRSF10A-DT, TNFRSF10B, TNFRSF10C, TNFRSF10D, TNFRSF11A, TNFRSF12A, TNFRSF13C, TNFRSF18, TNFRSF19, TNFRSF1A, TNFRSF1B, TNFRSF21, TNFRSF8, TNFSF10, TNFSF12, TNFSF12-TNFSF13,
TNFSF13, TNFSF4, TNFSF9, TNIK, TNIP1, TNIP2, TNK1, TNK2, TNKS2, TNKS2-DT, TNNC2, TNNI2, TNNT1, TNP1, TNPO1, TNPO2, TNPO3, TNRC18, TNRC6A, TNRC6B, TNRC6C, TNS1, TNS2, TNS2-AS1, TNS3,
TNXB, TOB1, TOB1-AS1, TOB2, TOE1, TOGARAM1, TOLLIP, TOLLIP-DT, TOM1, TOMM20, TOMM20L, TOMM20P3, TOMM22, TOMM34, TOMM40, TOMM40L, TOMM5, TOMM6, TOMM7, TOMM70, TONSL, TOP1, TOP1MT, TOP2A, TOP2B,
TOP3A, TOP3B, TOP6BL, TOPBP1, TOPORS, TOR1A, TOR1AIP1, TOR1AIP2, TOR1B, TOR2A, TOR4A, TOX-DT, TOX2, TOX3, TOX4, TP53, TP53BP1, TP53BP2, TP53I11, TP53I13, TP53I3, TP53INP1, TP53INP2, TP53RK, TP53TG1,
TP53TG5, TP73, TPBG, TPBGL, TPCN1, TPCN2, TPD52, TPD52L1, TPD52L2, TPGS1, TPGS2, TPH2, TPI1, TPI1P2, TPK1, TPM1, TPM2, TPM3, TPM3P9, TPM4, TPMT, TPP1, TPP2, TPPP, TPPP3,
TPR, TPRA1, TPRG1L, TPRKB, TPRN, TPRXL, TPSP2, TPST1, TPST2, TPT1, TPX2, TRA2A, TRA2B, TRABD, TRABD2B, TRAC, TRADD, TRAF2, TRAF3, TRAF3IP2-AS1, TRAF4, TRAF5, TRAF6, TRAF7, TRAFD1,
TRAIP, TRAJ56, TRAJ57, TRAK1, TRAK2, TRAM1, TRAM2, TRAM2-AS1, TRANK1, TRAP1, TRAPPC1, TRAPPC10, TRAPPC12, TRAPPC14, TRAPPC2, TRAPPC2B, TRAPPC2L, TRAPPC3, TRAPPC4, TRAPPC5, TRAPPC6A, TRAPPC6B, TRAPPC8, TRAPPC9, TRAV39,
TRBV29OR9-2, TRBV6-1, TRBV6-3, TRBV6-7, TRBV6-8, TRBV9, TRCR1, TRDD3, TRDMT1, TRERF1, TREX1, TREX2, TRGV3, TRGV7, TRIAP1, TRIB1, TRIB2, TRIB3, TRIM11, TRIM13, TRIM14, TRIM15, TRIM16L, TRIM2, TRIM21,
TRIM24, TRIM25, TRIM26, TRIM27, TRIM28, TRIM29, TRIM3, TRIM32, TRIM33, TRIM34, TRIM35, TRIM36, TRIM37, TRIM38, TRIM39, TRIM4, TRIM41, TRIM44, TRIM45, TRIM46, TRIM47, TRIM48, TRIM49B, TRIM50, TRIM52,
TRIM56, TRIM59, TRIM59-IFT80, TRIM6, TRIM6-TRIM34, TRIM62, TRIM65, TRIM67, TRIM69, TRIM8, TRIM9, TRIO, TRIOBP, TRIP10, TRIP12, TRIP13, TRIP4, TRIP6, TRIQK, TRIR, TRMT1, TRMT10A, TRMT10B, TRMT10C, TRMT112,
TRMT13, TRMT1L, TRMT2A, TRMT2B, TRMT44, TRMT5, TRMT6, TRMT61A, TRMT61B, TRMU, TRNAU1AP, TRNP1, TRNT1, TRO, TRPA1, TRPC1, TRPC4AP, TRPC7, TRPM4, TRPM6, TRPM7, TRPM8, TRPS1, TRPT1, TRPV2,
TRPV3, TRPV4, TRRAP, TRUB1, TRUB2, TSACC, TSC1, TSC2, TSC22D1, TSC22D1-AS1, TSC22D2, TSC22D3, TSC22D4, TSEN15, TSEN2, TSEN34, TSEN54, TSFM, TSG101, TSGA10, TSHZ1, TSHZ3, TSKU, TSKU-AS1, TSLIG1,
TSLIG2, TSLIG3B, TSLIG3C, TSLP, TSN, TSNAX, TSNAX-DISC1, TSNAX-DT, TSNAXIP1, TSPAN10, TSPAN12, TSPAN13, TSPAN14, TSPAN15, TSPAN17, TSPAN3, TSPAN31, TSPAN4, TSPAN5, TSPAN9, TSPEAR-AS1, TSPO, TSPYL1, TSPYL2, TSR1,
TSR2, TSR3, TSSC4, TSSK3, TST, TSTD1, TSTD2, TSTD3, TTBK1, TTBK2, TTC12, TTC12-DT, TTC13, TTC16, TTC19, TTC21A, TTC21B, TTC23, TTC23L, TTC23L-AS1, TTC24, TTC27, TTC28, TTC28-AS1, TTC3,
TTC31, TTC32, TTC33, TTC34, TTC36-AS1, TTC38, TTC39A, TTC39C, TTC4, TTC41P, TTC5, TTC6, TTC7A, TTC7B, TTC8, TTC9B, TTC9C, TTF1, TTF2, TTI1, TTI2, TTK, TTL, TTLL1, TTLL10,
TTLL11, TTLL12, TTLL13, TTLL3, TTLL4, TTLL5, TTLL6, TTLL7, TTLL9, TTPAL, TTR, TTTY15, TTYH1, TTYH2, TTYH3, TUB, TUBA1A, TUBA1B, TUBA1C, TUBA3FP, TUBA4A, TUBA4B, TUBB, TUBB2A, TUBB2B,
TUBB3, TUBB4B, TUBB8P1, TUBG1, TUBGCP2, TUBGCP3, TUBGCP4, TUBGCP6, TUFM, TUFT1, TULP3, TULP4, TUSC1, TUSC3, TUT1, TUT4, TUT7, TVP23A, TVP23B, TVP23C, TVP23C-CDRT4, TWF1, TWF2, TWF2-DT, TWNK,
TWSG1, TWSG1-DT, TXLNA, TXLNGY, TXN, TXN2, TXNDC11, TXNDC12, TXNDC15, TXNDC16, TXNDC17, TXNDC5, TXNDC9, TXNIP, TXNL1, TXNL4A, TXNL4B, TXNRD1, TXNRD2, TXNRD3, TYK2, TYMP, TYMS, TYRO3, TYSND1,
TYW1, TYW1B, TYW2, TYW3, TYW5, TZMP1, U2AF1L4, U2AF2, U2SURP, U2SURP-AS1, U47924.2, U73169.1, U8, U95743.1, UACA, UAP1, UAP1L1, UBA1, UBA2, UBA3, UBA5, UBA52, UBA6, UBA6-DT, UBAC1,
UBAC2-AS1, UBALD1, UBAP1, UBAP2, UBAP2L, UBASH3B, UBB, UBC, UBE2A, UBE2B, UBE2C, UBE2D1, UBE2D2, UBE2D3, UBE2D4, UBE2E1, UBE2E2, UBE2E2-DT, UBE2F, UBE2F-SCLY, UBE2G1, UBE2G2, UBE2H, UBE2I, UBE2J1,
UBE2J2, UBE2K, UBE2L3, UBE2L5, UBE2L6, UBE2M, UBE2N, UBE2O, UBE2Q1, UBE2Q2, UBE2R2, UBE2S, UBE2V1, UBE2V1P4, UBE2V2, UBE2V2P4, UBE2W, UBE2Z, UBE3A, UBE3B, UBE3C, UBE3D, UBE4B, UBFD1, UBIAD1,
UBL3, UBL4A, UBL5, UBL7, UBL7-DT, UBN1, UBN2, UBOX5, UBP1, UBQLN1-AS1, UBQLN2, UBQLN4, UBR2, UBR3, UBR4, UBR5, UBR7, UBTD1, UBTD2, UBTF, UBXN1, UBXN10-AS1, UBXN2A, UBXN2B, UBXN4,
UBXN6, UBXN7, UBXN7-AS1, UBXN8, UCHL1-DT, UCHL3, UCHL5, UCK1, UCK2, UCKL1, UCN2, UCP1, UCP2, UEVLD, UFD1, UFD1-AS1, UFM1, UFSP1, UFSP2, UGCG, UGDH, UGDH-AS1, UGGT1, UGP2, UGT8,
UHMK1, UHRF1, UHRF2, UICLM, UIMC1, ULBP1, ULBP2, ULBP3, ULK1, ULK3, ULK4, UMAD1, UMPS, UNC119, UNC119B, UNC13A, UNC13B, UNC13D, UNC45A, UNC50, UNC5A, UNC5B-AS1, UNC79, UNC80, UNC93B1,
UNG, UNK, UNKL, UNKL-AS1, UPF1, UPF2, UPF3A, UPF3B, UPK2, UPK3A, UPP1, UPP2, UPRT, UQCC1, UQCC3, UQCC4, UQCC5, UQCC6, UQCR11, UQCRB, UQCRC2, UQCRFS1-DT, UQCRH, UQCRQ, URAHP,
URB1, URB2, URGCP, URGCP-MRPS24, URI1, URM1, UROD, UROS, USB1, USE1, USF1, USF2, USF3, USH1G, USHBP1, USO1, USP1, USP10, USP11, USP12, USP13, USP14, USP15, USP16, USP18,
USP19, USP2, USP2-AS1, USP20, USP21, USP22, USP24, USP25, USP27X, USP27X-DT, USP28, USP3, USP3-AS1, USP30, USP31, USP32, USP33, USP34, USP34-DT, USP35, USP36, USP37, USP38, USP38-DT, USP39,
USP4, USP40, USP42, USP43, USP45, USP46, USP46-DT, USP47, USP48, USP49, USP5, USP53, USP54, USP8, USP9X, USPL1, UST, UTP11, UTP14A, UTP15, UTP18, UTP20, UTP23, UTP25, UTP3,
UTP4, UTP6, UTRN, UTS2B, UTY, UVRAG, UVSSA, UXS1, UXT, VAC14, VAMP1, VAMP2, VAMP3, VAMP4, VAMP5, VAMP8, VANGL1, VAPA, VAPB, VARS1, VARS2, VASH1, VASH2, VASN, VASP,
VAT1, VAV2, VAV3, VAX2, VCAN, VCF1, VCF2, VCL, VCP, VCPIP1, VCPKMT, VDAC1, VDAC2, VDR, VEGFA, VEGFB, VEPH1, VEZF1, VEZT, VGF, VGLL2, VGLL4, VILL, VIM, VIM-AS1,
VIPAS39, VIPR1, VIPR2, VIRMA, VIRMA-DT, VKORC1, VKORC1L1, VLDLR, VLDLR-AS1, VMA12, VMA22, VMAC, VMP1, VNN3P, VOPP1, VPS11, VPS13A, VPS13A-AS1, VPS13B, VPS13B-DT, VPS13C, VPS13D, VPS16, VPS18, VPS25,
VPS26A, VPS26B, VPS26C, VPS28, VPS29, VPS33A, VPS33B, VPS33B-DT, VPS35, VPS37A, VPS37B, VPS37C, VPS37D, VPS39, VPS41, VPS45, VPS4A, VPS4B, VPS50, VPS51, VPS52, VPS53, VPS72, VPS8, VPS9D1,
VPS9D1-AS1, VRK1, VRK2, VRK3, VRTN, VSIG10, VSIG10L, VSIR, VSTM2A, VSTM4, VTI1B, VTN, VTRNA1-1, VTRNA1-2, VTRNA1-3, VWA1, VWA3B, VWA5A, VWA5B2, VWA7, VWA8, VWA8-AS1, VWC2L, VWCE, VWDE,
VXN, WAC, WAPL, WAPL-DT, WARS1, WARS2, WARS2-AS1, WAS, WASF1, WASF2, WASF3, WASH2P, WASHC2A, WASHC2C, WASHC2FP, WASHC3, WASHC4, WASL, WASL-DT, WBP1, WBP2, WBP4, WDCP, WDFY1, WDFY2,
WDFY3, WDFY3-AS2, WDHD1, WDPCP, WDR1, WDR11, WDR11-DT, WDR12, WDR13, WDR17, WDR18, WDR20, WDR24, WDR25, WDR27, WDR3, WDR31, WDR36, WDR37, WDR4, WDR41, WDR43, WDR44, WDR45, WDR45B,
WDR46, WDR47, WDR48, WDR5, WDR53, WDR54, WDR55, WDR59, WDR5B, WDR5B-DT, WDR6, WDR62, WDR7, WDR70, WDR73, WDR74, WDR75, WDR76, WDR77, WDR81, WDR82, WDR83, WDR83OS, WDR87, WDR89,
WDR90, WDR93, WDR97, WDSUB1, WEE1, WEE2-AS1, WFDC1, WFDC2, WFDC21P, WFDC3, WFDC5, WFS1, WHR1, WHRN, WHSC1L2P, WIF1, WIPF2, WIPI1, WIPI2, WIZ, WLS, WNK1, WNK2, WNK3, WNK4,
WNT1, WNT10B, WNT2B, WNT5B, WRAP53, WRAP73, WRN, WRNIP1, WSB1, WSB2, WSCD1, WT1-AS, WTAP, WTAPP1, WTIP, WWC1, WWC2, WWC2-AS2, WWC3, WWOX, WWP1, WWP1-AS1, WWP2, WWTR1, WWTR1-AS1,
XAB2, XBP1, XIAP, XK, XKR4, XKR4-AS1, XKR6, XKR9, XKRX, XNDC1N, XPC, XPNPEP1, XPNPEP3, XPO1, XPO5, XPO6, XPO7, XPOT, XPOTP1, XPR1, XRCC1, XRCC2, XRCC3, XRCC4, XRCC5,
XRCC6, XRN1, XRN2, XRRA1, XTBD1, XXYLT1, XYLB, XYLT2, YAE1, YAE1-DT, YAF2, YAP1, YAP1-DT, YARS1, YARS2, YBEY, YBX1, YBX2, YBX3, YDJC, YEATS2, YES1, YIF1A, YIF1B, YIPF1,
YIPF2, YIPF3, YIPF4, YIPF5, YIPF6, YJU2, YJU2B, YKT6, YME1L1, YOD1, YPEL1, YPEL2, YPEL3, YPEL3-DT, YPEL4, YPEL5, YRDC, YRDCP3, YTHDC1, YTHDC2, YTHDF1, YTHDF2, YWHAB, YWHAE, YWHAG,
YWHAH, YWHAH-AS1, YWHAQ, YWHAZ, YY1, YY1AP1, Y_RNA, Z82214.1, Z82244.2, Z93241.1, Z93930.2, Z93930.3, Z94721.1, Z95114.4, Z97205.2, Z97653.1, Z98752.4, Z99774.1, Z99943.1, ZAR1L, ZBED11, ZBED3-AS1, ZBED4, ZBED5-AS1, ZBED6,
ZBED8, ZBED8L, ZBTB1, ZBTB10, ZBTB11-AS1, ZBTB12, ZBTB14, ZBTB16, ZBTB18, ZBTB2, ZBTB20, ZBTB21, ZBTB22, ZBTB24, ZBTB25, ZBTB26, ZBTB33, ZBTB34, ZBTB35, ZBTB37, ZBTB38, ZBTB39, ZBTB4, ZBTB40, ZBTB41,
ZBTB42, ZBTB43, ZBTB44, ZBTB44-DT, ZBTB45, ZBTB46, ZBTB48, ZBTB49, ZBTB5, ZBTB6, ZBTB7A, ZBTB7B, ZBTB8A, ZBTB8B, ZBTB9, ZC2HC1A, ZC2HC1C, ZC3H10, ZC3H11A, ZC3H12A, ZC3H12C, ZC3H12D, ZC3H13, ZC3H14, ZC3H18,
ZC3H3, ZC3H4, ZC3H6, ZC3H7A, ZC3H7B, ZC3H8, ZC3HAV1, ZC3HAV1L, ZC3HC1, ZCCHC10, ZCCHC12, ZCCHC14, ZCCHC17, ZCCHC2, ZCCHC24, ZCCHC4, ZCCHC7, ZCCHC8, ZCCHC9, ZCRB1, ZCWPW1, ZCWPW2, ZDHHC1, ZDHHC12, ZDHHC14,
ZDHHC17, ZDHHC18, ZDHHC1P1, ZDHHC2, ZDHHC20, ZDHHC23, ZDHHC24, ZDHHC3, ZDHHC4, ZDHHC5, ZDHHC7, ZDHHC8, ZDHHC9, ZEB1, ZEB1-AS1, ZEB2, ZEB2-AS1, ZER1, ZFAND1, ZFAND2A, ZFAND2A-DT, ZFAND2B, ZFAND3, ZFAND3-DT, ZFAND4,
ZFAND5, ZFAND6, ZFAS1, ZFAT, ZFC3H1, ZFHX2, ZFHX3-AS1, ZFP1, ZFP28, ZFP28-DT, ZFP30, ZFP36, ZFP36L1, ZFP36L2, ZFP41, ZFP62, ZFP64, ZFP69B, ZFP90, ZFP91, ZFPL1, ZFPM1, ZFR, ZFR2, ZFTA,
ZFTRAF1, ZFX-AS1, ZFYVE1, ZFYVE16, ZFYVE19, ZFYVE27, ZFYVE9, ZG16B, ZGPAT, ZGRF1, ZHX1, ZHX1-C8orf76, ZHX3, ZIC1, ZIC4, ZIK1, ZKSCAN1, ZKSCAN2, ZKSCAN2-DT, ZKSCAN3, ZKSCAN4, ZKSCAN5, ZKSCAN8, ZMAT1, ZMAT2,
ZMIZ1, ZMIZ1-AS1, ZMIZ2, ZMPSTE24, ZMYM1, ZMYM2, ZMYM3, ZMYM4, ZMYM5, ZMYM6, ZMYND10, ZMYND11, ZMYND12, ZMYND15, ZMYND19, ZMYND8, ZNF10, ZNF101, ZNF106, ZNF112, ZNF12, ZNF121, ZNF132, ZNF133, ZNF138,
ZNF14, ZNF140, ZNF142, ZNF143, ZNF143-AS1, ZNF146, ZNF148, ZNF16, ZNF160, ZNF165, ZNF169, ZNF174, ZNF18, ZNF180, ZNF181, ZNF184, ZNF185, ZNF189, ZNF19, ZNF195, ZNF2, ZNF20, ZNF200, ZNF202, ZNF205,
ZNF207, ZNF211, ZNF212, ZNF213, ZNF213-AS1, ZNF214, ZNF217, ZNF219, ZNF22, ZNF22-AS1, ZNF221, ZNF223, ZNF227, ZNF229, ZNF23, ZNF232, ZNF232-AS1, ZNF233, ZNF234, ZNF235, ZNF236, ZNF236-DT, ZNF239, ZNF24, ZNF248,
ZNF25, ZNF25-DT, ZNF250, ZNF251, ZNF252P, ZNF252P-AS1, ZNF254, ZNF256, ZNF26, ZNF260, ZNF263, ZNF264, ZNF268, ZNF271P, ZNF273, ZNF274, ZNF276, ZNF277, ZNF28, ZNF280A, ZNF280B, ZNF280C, ZNF280D, ZNF281, ZNF282,
ZNF283, ZNF284, ZNF285, ZNF286A, ZNF286B, ZNF292, ZNF295-AS1, ZNF296, ZNF3, ZNF30, ZNF302, ZNF304, ZNF316, ZNF318, ZNF319, ZNF320, ZNF321P, ZNF322, ZNF324, ZNF326, ZNF329, ZNF331, ZNF333, ZNF335, ZNF337,
ZNF337-AS1, ZNF33A, ZNF34, ZNF341, ZNF345, ZNF346, ZNF347, ZNF35, ZNF350-AS1, ZNF354A, ZNF354B, ZNF354C, ZNF358, ZNF365, ZNF367, ZNF37A, ZNF382, ZNF384, ZNF385A, ZNF391, ZNF394, ZNF395, ZNF396, ZNF397, ZNF398,
ZNF407, ZNF407-AS1, ZNF408, ZNF410, ZNF414, ZNF415, ZNF417, ZNF419, ZNF423, ZNF425, ZNF426, ZNF426-DT, ZNF43, ZNF432, ZNF433, ZNF433-AS1, ZNF436, ZNF436-AS1, ZNF438, ZNF439, ZNF44, ZNF441, ZNF442, ZNF443, ZNF444,
ZNF445, ZNF446, ZNF449, ZNF45, ZNF451, ZNF460, ZNF460-AS1, ZNF461, ZNF462, ZNF468, ZNF470, ZNF470-DT, ZNF471, ZNF473, ZNF473-AS1, ZNF473CR, ZNF48, ZNF480, ZNF484, ZNF487, ZNF488, ZNF490, ZNF491, ZNF496, ZNF497,
ZNF500, ZNF501, ZNF503, ZNF503-AS1, ZNF503-AS2, ZNF507, ZNF511, ZNF511-PRAP1, ZNF512, ZNF512B, ZNF514, ZNF516, ZNF516-AS1, ZNF516-DT, ZNF517, ZNF518A, ZNF518B, ZNF519, ZNF521, ZNF524, ZNF525, ZNF526, ZNF528, ZNF528-AS1, ZNF529,
ZNF529-AS1, ZNF540, ZNF543, ZNF547, ZNF548, ZNF549, ZNF550, ZNF554, ZNF555, ZNF557, ZNF558, ZNF560, ZNF561, ZNF561-AS1, ZNF562, ZNF563, ZNF564, ZNF565, ZNF566, ZNF566-AS1, ZNF567, ZNF569, ZNF56P, ZNF57, ZNF570,
ZNF571, ZNF572, ZNF573, ZNF574, ZNF575, ZNF576, ZNF578, ZNF579, ZNF580, ZNF581, ZNF584, ZNF587, ZNF587B, ZNF589, ZNF592, ZNF593, ZNF594, ZNF594-DT, ZNF596, ZNF597, ZNF598, ZNF599, ZNF600, ZNF607, ZNF608,
ZNF609, ZNF611, ZNF613, ZNF616, ZNF618, ZNF619, ZNF620, ZNF621, ZNF622, ZNF623, ZNF624, ZNF625, ZNF627, ZNF628, ZNF629, ZNF630, ZNF638, ZNF639, ZNF641, ZNF646, ZNF652, ZNF652-AS1, ZNF653, ZNF654, ZNF655,
ZNF658, ZNF660, ZNF664, ZNF665, ZNF667, ZNF667-AS1, ZNF668, ZNF669, ZNF672, ZNF674, ZNF674-AS1, ZNF675, ZNF677, ZNF678, ZNF680, ZNF682, ZNF687, ZNF687-AS1, ZNF688, ZNF689, ZNF69, ZNF691, ZNF691-DT, ZNF692, ZNF692-DT,
ZNF696, ZNF697, ZNF699, ZNF7, ZNF70, ZNF700, ZNF701, ZNF703, ZNF704, ZNF706, ZNF709, ZNF71, ZNF710, ZNF711, ZNF717, ZNF721, ZNF724, ZNF730, ZNF736, ZNF74, ZNF740, ZNF746, ZNF747, ZNF747-DT, ZNF749,
ZNF75A, ZNF75D, ZNF76, ZNF761, ZNF763, ZNF764, ZNF765, ZNF766, ZNF767P, ZNF768, ZNF77, ZNF770, ZNF771, ZNF773, ZNF775, ZNF775-AS1, ZNF778, ZNF778-DT, ZNF780A, ZNF781, ZNF782, ZNF783, ZNF784, ZNF786, ZNF787,
ZNF789, ZNF79, ZNF790, ZNF791, ZNF792, ZNF793, ZNF793-AS1, ZNF799, ZNF8, ZNF8-DT, ZNF8-ERVK3-1, ZNF800, ZNF805, ZNF808, ZNF81, ZNF813, ZNF816, ZNF816-ZNF321P, ZNF818P, ZNF821, ZNF823, ZNF829, ZNF83, ZNF833P, ZNF835,
ZNF836, ZNF837, ZNF839, ZNF84, ZNF84-DT, ZNF841, ZNF843, ZNF844, ZNF845, ZNF850, ZNF850-DT, ZNF852, ZNF860, ZNF862, ZNF865, ZNF875, ZNF878, ZNF879, ZNF891, ZNF92, ZNF98, ZNFX1, ZNG1A, ZNG1B, ZNG1E,
ZNHIT1, ZNHIT2, ZNHIT3, ZNHIT6, ZNRD2, ZNRF1, ZNRF2, ZNRF3, ZP3, ZPR1, ZRANB2, ZRANB2-DT, ZRANB3, ZRSR2, ZSCAN10, ZSCAN12, ZSCAN16, ZSCAN16-AS1, ZSCAN18, ZSCAN2, ZSCAN20, ZSCAN21, ZSCAN22, ZSCAN23, ZSCAN25,
ZSCAN26, ZSCAN29, ZSCAN30, ZSCAN31, ZSCAN32, ZSCAN5A, ZSCAN5A-AS1, ZSCAN9, ZSWIM3, ZSWIM4, ZSWIM6, ZSWIM7, ZSWIM8, ZSWIM9, ZWILCH, ZWINT, ZXDB, ZYG11A, ZYG11B, ZYX, ZZEF1, ZZZ3

Factor: KLF9 (KLF transcription factor 9)
